Organism: Homo sapiens
Source: Enrichr library Rummagene kinases
Set type: gene sets mined from supplementary tables of open-access papers
Resource: https://rummagene.com/

Genes (42):
- SLC2A14 (solute carrier family 2 member 14)
- STX3 (syntaxin 3)
- ARAP1 (ArfGAP with RhoGAP domain, ankyrin repeat and PH domain 1)
- RASSF2 (Ras association domain family member 2)
- ROPN1L (rhophilin associated tail protein 1 like)
- MXD1 (MAX dimerization protein 1)
- GAB2 (GRB2 associated binding protein 2)
- RXRA (retinoid X receptor alpha)
- TALDO1 (transaldolase 1)
- LCP1 (lymphocyte cytosolic protein 1)
- RALB (RAS like proto-oncogene B)
- MBOAT7 (membrane bound acylglycerophosphatidylinositol O-acyltransferase MBOAT7)
- RTN3 (reticulon 3)
- NUMB (NUMB endocytic adaptor protein)
- RNF24 (ring finger protein 24)
- RBM47 (RNA binding motif protein 47)
- PFKFB4 (6-phosphofructo-2-kinase/fructose-2,6-biphosphatase 4)
- MSRB1 (methionine sulfoxide reductase B1)
- PYGL (glycogen phosphorylase L)
- NADK (NAD kinase)
- PELI2 (pellino E3 ubiquitin protein ligase family member 2)
- NAMPT (nicotinamide phosphoribosyltransferase)
- SLC2A3 (solute carrier family 2 member 3)
- RRAGD (Ras related GTP binding D)
- RAF1 (Raf-1 proto-oncogene, serine/threonine kinase)
- OSBPL11 (oxysterol binding protein like 11)
- NCF4 (neutrophil cytosolic factor 4)
- MME (membrane metalloendopeptidase)
- RGS2 (regulator of G protein signaling 2)
- MGAM (maltase-glucoamylase)
- ATP6V1B2 (ATPase H+ transporting V1 subunit B2)
- PLXDC2 (plexin domain containing 2)
- NDEL1 (nudE neurodevelopment protein 1 like 1)
- GPAT3 (glycerol-3-phosphate acyltransferase 3)
- LAT2 (linker for activation of T cells family member 2)
- NFIL3 (nuclear factor, interleukin 3 regulated)
- RNF149 (ring finger protein 149)
- ARID3A (AT-rich interaction domain 3A)
- PRAM1 (PML-RARA regulated adaptor molecule 1)
- GAB4 (GRB2 associated binding protein family member 4)
- OSBPL2 (oxysterol binding protein like 2)
- MSL1 (MSL complex subunit 1)

Gene set: PMC9510835-Table 2.docx-16-SYK SYK
Study: PMC9510835
